Set: GTEx Colon 20-29 vs 30-39
Species: Homo sapiens
Database: Enrichr library GTEx Aging Signatures 2021
Set type: genes differentially expressed between older and younger samples
Resource: https://gtexportal.org/

Up-regulated or higher (250):
ABCB5 ADGRF5P1 AGBL1 ALG1L10P AMY1B ANGPTL5 ASAP1-IT2 BMPR1AP1 BNIP3P30 BNIP3P9 BRD9P2 BTBD16 C10orf67-AS1 C10orf90 C19orf85 C1QL4 C1QTNF5 CABCOCO1 CACNA2D3-AS1 CAPZA3 CASP12 CCDC73 CCDST CFAP57 CGB7
CHL1-AS1 CIROP CLEC4OP COMP CPSF1P1 CSMD1 CT45A11P CYP1A1 CYP21A1P CYP26C1 CYP3A43 CYP4F60P CYYR1-AS1 DDX43 DPYS DRC7 DUXAP8 EMX2 EMX2OS ENO4 ERRFI1-DT EYA4 FABP7 FAM138B FAM153A
FAM163B FAM180A FAM187B FAM187B2P FAM225B FGF8 FOLH1 FOLH1B GABRA5 GLB1L3 GNRHR GOLGA6B GPAA1P2 GPNMB GSTT2 GXYLT1P5 HCG17 HCRTR2 HEPHL1 HMGA2-AS1 HMGB1P39 HOTAIR HOXC-AS1 HOXC11 IFITM4P
IMMTP1 INSYN2B KC6 KERA KRABD1-AS1 KRT18P17 KRT81 KRT83 KRT87P KRT8P15 L1CAM-AS1 LDLRAD4-AS1 LEFTY2 LHFPL1 LINC00319 LINC00504 LINC00705 LINC00917 LINC01118 LINC01124 LINC01139 LINC01290 LINC01291 LINC01603 LINC01607
LINC01634 LINC01816 LINC01894 LINC01933 LINC02055 LINC02274 LINC02398 LINC02829 LINC02893 LOC100129734 LOC100130731 LOC100419700 LOC100506444 LOC100533629 LOC100533848 LOC101926956 LOC101927392 LOC101927964 LOC101928834 LOC101929452 LOC102723475 LOC102724163 LOC105370105 LOC105375903 LOC105376291
LOC112267859 LOC284798 LOC338963 LOC442087 LOC613206 LOC645433 LRRC77P MAS1L MAS1LP1 MIR378D2HG MMP23A MRPS18CP7 MS4A14 MS4A2 MTATP6P26 MTCO3P22 MTHFD2P1 MYADML2 MYO5BP2 NAA11 NOS2P3 NOX4 NPAP1 NPIPA5 NTF4
NUTF2P6 NXF3 OOEP OR10Y1P OR1K1 OR2A42 OR5BT1P OVAAL OXCT1-AS1 P3H2-AS1 PARP4P1 PAX1 PCAT1 PCDHA10 PCDHA12 PDCL3P6 PDZPH1P PIWIL1 PKD1P2 PLGLB1 PNLIPRP3 PORCN-DT POU4F3 POU6F2 PPIAP39
PPIAP41 PPIAP46 PPIAP90 PPP1R42 PRH2 PRSS55 PSG4 PSORS1C1 PSORS1C2 PTCHD4 PURPL PVALB PWRN1 RBMXL3 RHAG RHD RN7SL521P RNU4-2 RNU4-78P ROCK1P1 RPL13AP12 RPL14P3 RPL18AP2 RPL21P35 RPL23AP67
RPL23AP87 RPL27P9 RPL29P1 RPL31P2 RPL7AP44 RPL7L1P9 RPS12P31 RPS17P1 RPS20P31 RPS4XP8 RPS6P8 RPSAP36 SBK2 SCARNA7 SFTPA1 SFTPB SFTPC SFTPD SLC12A1 SLC22A16 SLC9C2 SLCO1B3 SLIT2-IT1 SLN SOX1
ST6GALNAC4P1 SYNPR TAFA4 TDRD12 TEDDM1 TEX44 TH THNSL2 THOC7-AS1 THORLNC TMC2 TMEM72-AS1 TPH2 TPSD1 TRPC2 UBL4B UROC1 USP32P2 VN1R103P VN1R85P WNT9B ZEB2P1 ZNF676 ZNF804B ZSCAN4

Down-regulated or lower (250):
A1CF, ADAMDEC1, ADGRG7, ADIPOQ, ADTRP, AGR2, AGR3, ALPI, AMN, ANKRD22, ANKS4B, AOC1, AP1M2, ARHGEF38, ARL14, ATOH1, ATP10B, ATP2C2, AURKB, B3GNT3, B3GNT6, B4GALNT2, BARX2, BCL2L15, BEST2,
BICDL2, BIK, BNIP5, C3orf85, C9orf152, CA1, CA7, CAPN13, CASP5, CBLC, CCL15, CCL20, CCL7, CD177, CD79A, CDH1, CDH17, CDHR2, CDHR5, CDX1, CDX2, CEACAM5, CEACAM7, CES3, CFTR,
CHP2, CKMT1A, CKMT1B, CLCA1, CLCA4, CLDN3, CLDN8, CLEC4D, CLRN3, COXFA4L3, CPN2, CR2, CRP, CSF3, CTSE, CWH43, CXCR1, CYP4F2, DDC, DEFA5, DMBT1, EFNA2, EHF, ELAPOR1, ELF3,
ENTPD8, EPCAM, EPS8L3, ERN2, ESRP1, ESRP2, F2RL1, FABP1, FABP2, FAM3D, FCRL2, FCRL5, FER1L6, FGB, FOXA1, FOXA2, FUT6, G0S2, GALNT5, GCG, GCNT3, GGT6, GJB1, GPA33, GPR15LG,
GPS2P1, GPX2, GRHL2, GSTM1, GUCA2A, GUCA2B, GUCY2C, HEPACAM2, HES2, HHLA2, HMGCS2, HNF1A-AS1, HNF1B, HNF4A, HOXB-AS4, HOXB13, HOXB9, HP, HPDL, HSD11B2, ICAM3, IHH, ILDR1, ISX, ITLN1,
JCHAIN, KDF1, KIF12, KISS1R, KLK15, KRT19, KRT20, LAD1, LCN2, LGALS12, LGALS4, LHFPL3, LHFPL3-AS2, LINC00261, LINC02023, LINC02313, LINC02894, LIPH, LIPM, LIPN, LOC105375431, LRRC19, LRRC26, LRRC31, LYPD8,
MACC1, MEP1A, MISP, MOGAT2, MOGAT3, MS4A12, MUC12, MUC13, MUC17, MUC2, MUC4, MUC5B, MZB1, NHERF4, NLRP2, NXPE1, NXPE4, OLFM4, ORM1, OTOP2, OVOL1, PDZK1IP1, PHGR1, PI3, PIGR,
PKP3, PLA2G4F, PLEKHG6, PLS1, POF1B, POU2AF2, PPP1R14D, PRRT1B, PRSS22, PRSS8, PYY, RAB25, RAD17P1, REG4, RETNLB, RNF128, RNF186, RRM2, S100A12, SACK1B, SACK1E, SATB2-AS1, SDC1, SELE, SERPINA1,
SERPINA6, SFN, SI, SIT1, SLAMF7, SLC12A3, SLC13A2, SLC17A4, SLC27A2, SLC30A10, SLC39A5, SLC44A4, SLC5A1, SLC6A19, SLC6A7, SLC9A2, SMIM24, SMIM31, SPACA4, SPDEF, SPIB, SPINK1, ST14, TERT, TINAG,
TJP3, TM4SF5, TMC5, TMEM125, TMEM171, TMEM238L, TMEM45B, TMEM82, TMPRSS2, TMPRSS4, TREML2, TRIM31, TRPA1, TSPAN1, TSPAN8, UGT1A1, UGT1A10, UGT1A8, UGT2A3, UGT2B7, URAD, VIL1, WNK4, XDH, ZG16
